complement-mediated synapse pruning
Bos taurus, Gene Ontology annotations

Synaptic pruning mediated by complement system signaling.

Identifier: GO:0150062
Synonyms: complement-dependent synapse pruning
Parent terms: is a synapse pruning
Aspect: biological process
Evidence codes: IEA electronic annotation

Genes annotated directly (1):
- C3 (complement C3): involved in, IEA
